Organism: Schizosaccharomyces pombe
Source: Gene Ontology annotations
Aspect: biological process
Evidence codes: IMP mutant phenotype

Genes annotated directly (1):
- mek1 (meiosis-specific serine/threonine protein kinase): involved in, IMP PMID:21084840

Further genes annotated to more specific terms (1):
- atf1 (Atf-CREB family transcription factor Atf1)

GO term: positive regulation of reciprocal meiotic recombination
Any process that increases the frequency, rate or extent of recombination during meiosis. Reciprocal meiotic recombination is the cell cycle process in which double strand breaks are formed and repaired through a double Holliday junction intermediate.
Identifier: GO:0010845
Parent terms: is a regulation of reciprocal meiotic recombination; is a positive regulation of meiotic nuclear division; is a positive regulation of DNA recombination
Regulates: positively regulates reciprocal meiotic recombination
Child terms with annotated genes: activation of reciprocal meiotic recombination (1)
